# ZNF8 (zinc finger protein 8)

Organism: Homo sapiens
Source: ChEA3 tissue library, brain
Content: genes co-expressed with the factor in samples of this tissue

Co-expressed genes (300):
DYRK2, GLYATL1B, KLRD1, PCDHA4, CYSLTR1, PARP15, ZC3H11D, THOC1, RP11-476B13.2, RP11-153M7.3, ADH4, CFAP69, TMEM182, RP11-307A17.2, IKZF3, ACSM2A, ALPK1, HTN1, HTRA4, AKR1B15, GLYATL1P4, KCNE4, PTPN7, PDE6A, CEP295,
GADL1, WHAMMP3, RASEF, EFCAB3, GALR1, TOGARAM2, SLFN12L, CCDC125, REXO1L1P, ZSWIM5P2, WDPCP, AGO3, CIROZ, KCNA7, CASP14, CTCFL, ZNF793, AL365202.1, NIBAN3, CNKSR3, TCAF2, RDH16, HCAR1, TNFRSF9, MYLK3,
CTD-2554C21.2, RP11-749H20.3, KCNK6, PHIP, TMPRSS4, TMEM212, CA5A, C4orf36, AC008072.1, FBXO48, KIR3DX1, KYNU, CBLB, POLR2J3, RP11-484L7.2, HELB, UGT2A1, RCL1, MRPS17P1, LETM2, ASTN2, ANKLE1, LDHAL6CP, GPATCH2L, CCDC122,
RP11-286N22.8, TRA2A, RP11-10O17.1, MORC4, FAM120B, OLA1P3, GGT6, ZBTB8B, CSPG4P12, ASB3, AP002962.1, RP1-76C18.1, NXNL2, CLN5, SHISAL2A, ENO1P2, ACOT11, ARHGAP15, GK5, ADGRE2, SFT2D2, MDM4, MR1, CDH17, TCF23,
RP11-490K7.4, TRIM72, PABPC1P11, DYNAP, EYS, CCL28, BMS1P1, ZNF445, CTD-2311M21.2, LINC02898, PUS7L, MDS2, ZSCAN30, WTIP, PKD1L2, CYP3A5, TNRC6B, ZNF670-ZNF695, SLC30A2, FAM241A, EFHC1, RGPD5, MYOM3, TMEM236, ZNF883,
DAAM1, TPH2, FRK, SCRG1, CFLAR, MPV17L, TIGD1, ZNF969P, RP5-1000K24.2, ACKR2, LRRC74B, CASP10, SACK1F, RP11-568K15.1, CA5B, YWHAQP5, ZNF814, PRORP, SRGAP1, CABP4, RNF125, HEATR4, PRRG4, ARID2, OPHN1,
HSD17B2, ODF2L, RP11-551L14.8, F2RL3, MMS22L, ZNF532, SLC22A25, RPAP2, RP11-212F11.1, C5AR2, AKAP13, APOBEC3F, MRPL42, SNX29P2, TP53BP1, ZNF785, SLC14A2, RP11-124L9.2, GYG2P1, FSIP2, ZNF554, SHISA9, FMO5, ADGRD2, CFAP54,
ZNF471, ORC4, NANOG, SULT1B1, IARS2P1, AMD1P4, SLC9A4, CRX, PTBP2, FSHR, COLEC11, ZNF665, PLIN5, CCN5, NCMAP, TRAPPC3L, ANKRD10, CRACR2A, RP11-386I23.1, RANBP17, ATP10B, RPS6KA5, SPATA6L, OPRM1, NFS1,
UGT1A1, ZBTB10, CCDC14, PGBD4, ZNF292, TMEM45A, HTN3, FCAR, LILRA2, MTO1, KCNJ5, RP11-536C10.3, ITK, UEVLD, PCDHGA8, PTGIR, ZNF562, AL023806.1, C4BPB, RO60, ZNF571, C8orf34, RAD52, ZNF431, CASP2,
ERVW-1, POTEC, GABPB2, TBC1D32, INTU, SH2D3A, TOR1AIP2, CHP2, LPAL2, MX2, SIGLEC11, MIPOL1, TLCD2, CTD-2206N4.4, SEC14L3, CYB5R5, ZNF774, SYNE2, RPS2P45, CNOT9, ALG11, ZNF891, LCLAT1, CCDC30, MEIOC,
SPN, NPAP1, HNRNPA1P54, ZNF568, GBP4, CLN3, AC156455.2, ZNF587, SRSF10, INTS6, C2CD3, DENND2C, ADAMTSL3, ZNF844, PPIP5K2, DELEC1, C6orf132, NDUFAF5, DNAJB7, RP11-274B21.2, GSTO2, GTF2IP7, EIF4E, NECTIN4, ACSF3,
FGD2, PROSER3, THUMPD1, TMPRSS11B, XAF1, ANKRD36C, KLRK1, ATP8B3, VN1R2, APOL4, SULT2A1, LRRC2, FBXL20, AC016712.1, ADNP, FYB2, HTR3B, PRKY, MTF2, PPP6R3, REL, KMT2C, ZNF713, MARCKSL1P2, ABCA9
